# Respiratory Distress Syndrome, Newborn

Organism: Homo sapiens
Source: Harmonizome dataset HuGE Navigator Gene-Phenotype Associations
Set type: phenotype
Association: gene-phenotype associations by automated GWAS curation
Measurement: genetic association by text-mining

Genes (48):
- ABCA3 (ATP binding cassette subfamily A member 3)
- ABCB1 (ATP binding cassette subfamily B member 1)
- ACE (angiotensin I converting enzyme)
- ADCY9 (adenylate cyclase 9)
- ADRB2 (adrenoceptor beta 2)
- CHPT1 (choline phosphotransferase 1)
- CMKLR2 (chemerin chemokine-like receptor 2)
- CXCL8 (C-X-C motif chemokine ligand 8)
- CYP3A5 (cytochrome P450 family 3 subfamily A member 5)
- CYP3A7 (cytochrome P450 family 3 subfamily A member 7)
- FGF18 (fibroblast growth factor 18)
- FGF2 (fibroblast growth factor 2)
- FGF3 (fibroblast growth factor 3)
- FGF7 (fibroblast growth factor 7)
- FGFR2 (fibroblast growth factor receptor 2)
- FGFR4 (fibroblast growth factor receptor 4)
- GSTM1 (glutathione S-transferase mu 1)
- GSTP1 (glutathione S-transferase pi 1)
- GSTT1 (glutathione S-transferase theta 1)
- IFNG (interferon gamma)
- IL10 (interleukin 10)
- IL12A (interleukin 12A)
- IL18R1 (interleukin 18 receptor 1)
- IL18RAP (interleukin 18 receptor accessory protein)
- IL1A (interleukin 1 alpha)
- IPO13 (importin 13)
- KDR (kinase insert domain receptor)
- LPCAT1 (lysophosphatidylcholine acyltransferase 1)
- MBL2 (mannose binding lectin 2)
- MMP1 (matrix metallopeptidase 1)
- MMP12 (matrix metallopeptidase 12)
- MMP16 (matrix metallopeptidase 16)
- MMP2 (matrix metallopeptidase 2)
- MMP9 (matrix metallopeptidase 9)
- NOS1 (nitric oxide synthase 1)
- NOS3 (nitric oxide synthase 3)
- NR3C1 (nuclear receptor subfamily 3 group C member 1)
- PCYT1B (phosphate cytidylyltransferase 1B, choline)
- SERPINE1 (serpin family E member 1)
- SFTPA1 (surfactant protein A1)
- SFTPA2 (surfactant protein A2)
- SFTPB (surfactant protein B)
- SFTPC (surfactant protein C)
- SFTPD (surfactant protein D)
- SIRPA (signal regulatory protein alpha)
- TNF (tumor necrosis factor)
- TTF1 (transcription termination factor 1)
- VEGFA (vascular endothelial growth factor A)
